Organism: Homo sapiens
Source: miEAA, KEGG mature (part 1 of 2)

microRNAs (1865):
hsa-miR-4315, hsa-miR-557, hsa-miR-23a-3p, hsa-miR-128-3p, hsa-miR-30d-5p, hsa-miR-4261, hsa-miR-651-3p, hsa-miR-7110-5p, hsa-miR-6738-3p, hsa-miR-5681b, hsa-miR-6757-5p, hsa-miR-4433b-5p, hsa-miR-492, hsa-miR-4436b-3p, hsa-miR-3666, hsa-miR-6874-5p, hsa-miR-6827-5p, hsa-miR-495-5p, hsa-miR-759, hsa-miR-466, hsa-miR-539-5p, hsa-miR-6802-5p, hsa-miR-6085, hsa-miR-5698, hsa-miR-6780b-3p,
hsa-miR-6509-3p, hsa-miR-365a-3p, hsa-miR-142-3p, hsa-miR-4446-5p, hsa-miR-6823-5p, hsa-miR-7114-5p, hsa-miR-6127, hsa-miR-4524a-3p, hsa-miR-4441, hsa-miR-146a-3p, hsa-miR-519c-3p, hsa-miR-6766-5p, hsa-miR-4758-5p, hsa-miR-4691-3p, hsa-miR-4724-5p, hsa-miR-4789-5p, hsa-miR-548ai, hsa-miR-4768-3p, hsa-miR-6882-5p, hsa-miR-2277-3p, hsa-miR-548o-3p, hsa-miR-4534, hsa-miR-3163, hsa-miR-3650, hsa-miR-4778-3p,
hsa-miR-1178-3p, hsa-miR-935, hsa-miR-6080, hsa-miR-4727-5p, hsa-miR-7703, hsa-miR-4697-3p, hsa-miR-181a-2-3p, hsa-miR-6860, hsa-miR-6727-5p, hsa-miR-4659a-3p, hsa-miR-421, hsa-miR-3127-5p, hsa-miR-6743-3p, hsa-miR-7856-5p, hsa-miR-28-5p, hsa-miR-6834-5p, hsa-miR-642b-5p, hsa-miR-519e-3p, hsa-miR-642a-3p, hsa-miR-548am-3p, hsa-miR-425-3p, hsa-let-7g-5p, hsa-miR-939-3p, hsa-miR-3916, hsa-miR-5187-5p,
hsa-miR-4266, hsa-miR-5588-5p, hsa-miR-4530, hsa-miR-188-5p, hsa-miR-3182, hsa-miR-4755-5p, hsa-miR-4716-5p, hsa-miR-3691-3p, hsa-miR-99b-5p, hsa-miR-4640-5p, hsa-miR-1-3p, hsa-miR-6514-3p, hsa-miR-4680-5p, hsa-miR-4482-5p, hsa-miR-6721-5p, hsa-miR-6747-5p, hsa-miR-3183, hsa-miR-876-5p, hsa-miR-324-5p, hsa-miR-4456, hsa-miR-145-3p, hsa-miR-19a-5p, hsa-miR-6837-5p, hsa-miR-16-5p, hsa-miR-552-5p,
hsa-miR-3941, hsa-miR-3689c, hsa-miR-6848-5p, hsa-miR-508-5p, hsa-miR-18a-5p, hsa-miR-4508, hsa-miR-5047, hsa-miR-499a-5p, hsa-miR-141-3p, hsa-miR-195-5p, hsa-miR-519e-5p, hsa-miR-2114-5p, hsa-miR-3663-5p, hsa-miR-375-3p, hsa-let-7c-5p, hsa-miR-6775-5p, hsa-miR-6499-3p, hsa-miR-4684-3p, hsa-miR-6786-5p, hsa-miR-149-5p, hsa-let-7a-5p, hsa-miR-449c-5p, hsa-miR-490-5p, hsa-miR-4269, hsa-miR-5011-5p,
hsa-miR-1295b-3p, hsa-miR-6736-5p, hsa-miR-3184-5p, hsa-miR-483-5p, hsa-miR-6736-3p, hsa-miR-93-5p, hsa-miR-500b-3p, hsa-miR-1-5p, hsa-miR-548a-5p, hsa-miR-3135b, hsa-miR-2276-5p, hsa-miR-4524b-5p, hsa-miR-548v, hsa-miR-4291, hsa-miR-3927-3p, hsa-miR-646, hsa-miR-3121-5p, hsa-miR-5089-5p, hsa-miR-145-5p, hsa-miR-126-3p, hsa-miR-374b-3p, hsa-miR-4464, hsa-miR-3167, hsa-miR-6854-5p, hsa-miR-101-3p,
hsa-miR-6795-3p, hsa-miR-3978, hsa-miR-6859-3p, hsa-miR-215-3p, hsa-miR-6794-5p, hsa-miR-130a-3p, hsa-miR-5197-3p, hsa-miR-3680-3p, hsa-miR-6499-5p, hsa-miR-29b-3p, hsa-miR-4732-5p, hsa-miR-1910-3p, hsa-miR-383-3p, hsa-miR-3202, hsa-miR-208a-3p, hsa-miR-6760-5p, hsa-miR-5699-3p, hsa-miR-378h, hsa-miR-4662b, hsa-miR-346, hsa-miR-6733-3p, hsa-miR-6081, hsa-miR-3153, hsa-miR-4505, hsa-miR-4472,
hsa-miR-495-3p, hsa-miR-548ae-5p, hsa-miR-224-3p, hsa-miR-1252-3p, hsa-miR-6875-5p, hsa-miR-6852-3p, hsa-miR-4285, hsa-miR-3682-3p, hsa-miR-593-5p, hsa-miR-211-3p, hsa-miR-4672, hsa-miR-548au-3p, hsa-miR-3652, hsa-miR-190a-5p, hsa-miR-3915, hsa-miR-342-3p, hsa-miR-5193, hsa-miR-6500-3p, hsa-miR-8052, hsa-miR-4286, hsa-miR-8085, hsa-miR-4432, hsa-miR-6769a-5p, hsa-miR-574-3p, hsa-miR-4649-3p,
hsa-miR-186-3p, hsa-miR-6892-3p, hsa-miR-4519, hsa-miR-548h-5p, hsa-miR-5787, hsa-miR-603, hsa-miR-212-3p, hsa-miR-1915-3p, hsa-miR-6507-3p, hsa-miR-501-3p, hsa-miR-412-3p, hsa-miR-1303, hsa-miR-3180-3p, hsa-miR-199a-5p, hsa-miR-1292-3p, hsa-miR-1185-5p, hsa-miR-1912-3p, hsa-miR-29b-2-5p, hsa-miR-4538, hsa-miR-5692b, hsa-miR-4328, hsa-miR-497-3p, hsa-miR-4471, hsa-miR-652-5p, hsa-miR-514a-3p,
hsa-miR-6783-5p, hsa-miR-577, hsa-miR-320c, hsa-miR-6853-5p, hsa-miR-4651, hsa-miR-4644, hsa-miR-302c-3p, hsa-miR-3685, hsa-miR-675-5p, hsa-miR-6129, hsa-miR-5581-3p, hsa-miR-1304-5p, hsa-miR-5696, hsa-miR-548aw, hsa-let-7b-5p, hsa-miR-5189-3p, hsa-miR-7112-3p, hsa-miR-634, hsa-miR-215-5p, hsa-miR-3665, hsa-miR-373-5p, hsa-miR-4707-5p, hsa-miR-337-3p, hsa-miR-518b, hsa-miR-548bb-3p,
hsa-miR-1284, hsa-miR-335-5p, hsa-miR-6732-5p, hsa-miR-4760-5p, hsa-miR-4633-3p, hsa-miR-6768-5p, hsa-miR-4481, hsa-miR-561-3p, hsa-miR-2115-3p, hsa-miR-1913, hsa-miR-4325, hsa-miR-409-3p, hsa-miR-372-5p, hsa-let-7b-3p, hsa-miR-6855-5p, hsa-miR-6831-5p, hsa-miR-513c-5p, hsa-miR-578, hsa-miR-361-5p, hsa-miR-4423-3p, hsa-miR-556-5p, hsa-miR-431-5p, hsa-miR-6862-5p, hsa-miR-5703, hsa-miR-5572,
hsa-miR-644a, hsa-miR-4794, hsa-miR-548ah-5p, hsa-miR-6808-3p, hsa-miR-548aj-3p, hsa-miR-580-3p, hsa-miR-5190, hsa-miR-30c-2-3p, hsa-miR-27a-5p, hsa-miR-6511a-5p, hsa-miR-4638-5p, hsa-miR-4492, hsa-let-7g-3p, hsa-miR-3189-3p, hsa-miR-8060, hsa-miR-5093, hsa-miR-6861-5p, hsa-miR-488-5p, hsa-miR-920, hsa-miR-185-3p, hsa-miR-6830-5p, hsa-miR-5580-3p, hsa-miR-509-3p, hsa-miR-3616-5p, hsa-miR-219a-1-3p,
hsa-miR-301a-3p, hsa-miR-6762-3p, hsa-miR-1285-3p, hsa-miR-98-5p, hsa-miR-6741-3p, hsa-miR-367-3p, hsa-miR-3925-5p, hsa-miR-6866-3p, hsa-miR-1262, hsa-miR-6868-3p, hsa-miR-302a-5p, hsa-miR-591, hsa-miR-6847-5p, hsa-miR-496, hsa-miR-1296-3p, hsa-miR-122b-3p, hsa-miR-378i, hsa-miR-6886-3p, hsa-miR-514b-3p, hsa-miR-6778-3p, hsa-miR-5196-5p, hsa-miR-5682, hsa-miR-6891-5p, hsa-miR-761, hsa-miR-664b-3p,
hsa-miR-196b-3p, hsa-miR-1178-5p, hsa-miR-4650-5p, hsa-miR-6748-3p, hsa-miR-335-3p, hsa-let-7a-3p, hsa-miR-1228-5p, hsa-miR-4716-3p, hsa-miR-4254, hsa-miR-548at-3p, hsa-miR-188-3p, hsa-miR-3646, hsa-miR-3611, hsa-miR-6849-3p, hsa-miR-374c-5p, hsa-miR-4322, hsa-miR-2909, hsa-miR-616-5p, hsa-miR-665, hsa-miR-7843-5p, hsa-miR-3972, hsa-miR-4725-5p, hsa-miR-125b-5p, hsa-miR-4713-5p, hsa-miR-411-3p,
hsa-miR-4655-5p, hsa-miR-3914, hsa-miR-5587-5p, hsa-miR-8079, hsa-miR-6507-5p, hsa-miR-3130-5p, hsa-miR-2278, hsa-miR-7110-3p, hsa-miR-6877-3p, hsa-miR-342-5p, hsa-miR-548p, hsa-miR-5683, hsa-miR-371b-3p, hsa-miR-501-5p, hsa-miR-122b-5p, hsa-miR-4642, hsa-miR-659-3p, hsa-miR-6838-5p, hsa-miR-766-3p, hsa-miR-21-5p, hsa-miR-613, hsa-miR-5002-5p, hsa-miR-6817-3p, hsa-miR-4300, hsa-miR-199a-3p,
hsa-miR-30e-3p, hsa-miR-186-5p, hsa-miR-627-5p, hsa-miR-548ac, hsa-miR-1272, hsa-miR-548av-5p, hsa-miR-4768-5p, hsa-miR-3690, hsa-miR-323a-5p, hsa-miR-4304, hsa-miR-8054, hsa-miR-4720-3p, hsa-miR-125a-5p, hsa-miR-296-3p, hsa-miR-4528, hsa-miR-30c-5p, hsa-miR-4691-5p, hsa-miR-802, hsa-miR-3177-3p, hsa-miR-3179, hsa-miR-4695-5p, hsa-miR-4745-5p, hsa-miR-6758-3p, hsa-miR-4517, hsa-miR-873-3p,
hsa-miR-5695, hsa-miR-8075, hsa-miR-6076, hsa-miR-513b-3p, hsa-miR-6752-5p, hsa-miR-3188, hsa-miR-3132, hsa-miR-3130-3p, hsa-miR-4309, hsa-miR-760, hsa-miR-1976, hsa-miR-6872-3p, hsa-miR-5697, hsa-miR-1227-3p, hsa-miR-1914-5p, hsa-miR-3678-3p, hsa-miR-4717-3p, hsa-miR-520a-5p, hsa-miR-569, hsa-miR-1225-3p, hsa-miR-3529-5p, hsa-miR-6754-3p, hsa-miR-574-5p, hsa-miR-1271-3p, hsa-miR-520c-5p,
hsa-miR-1203, hsa-miR-548o-5p, hsa-miR-4525, hsa-miR-3622a-3p, hsa-miR-2467-5p, hsa-miR-27b-5p, hsa-miR-6126, hsa-miR-5700, hsa-miR-1226-5p, hsa-miR-3922-5p, hsa-miR-449b-3p, hsa-miR-586, hsa-miR-197-5p, hsa-miR-6856-3p, hsa-miR-513b-5p, hsa-miR-3605-5p, hsa-miR-4662a-5p, hsa-miR-1234-3p, hsa-miR-4524a-5p, hsa-miR-3937, hsa-miR-548aa, hsa-miR-544b, hsa-miR-6814-5p, hsa-miR-202-3p, hsa-miR-2116-3p,
hsa-miR-663a, hsa-miR-6165, hsa-miR-4723-5p, hsa-miR-5581-5p, hsa-miR-30b-5p, hsa-miR-378b, hsa-miR-1914-3p, hsa-miR-4271, hsa-miR-381-3p, hsa-miR-6826-3p, hsa-miR-130b-5p, hsa-miR-519d-5p, hsa-miR-605-3p, hsa-miR-4452, hsa-miR-1298-5p, hsa-miR-17-5p, hsa-miR-1237-5p, hsa-miR-30d-3p, hsa-miR-3134, hsa-miR-330-5p, hsa-miR-6888-3p, hsa-miR-3180, hsa-miR-1304-3p, hsa-miR-6805-5p, hsa-miR-6832-5p,
hsa-miR-206, hsa-miR-1202, hsa-miR-6836-5p, hsa-miR-92b-5p, hsa-miR-511-3p, hsa-miR-4723-3p, hsa-miR-10a-3p, hsa-miR-96-5p, hsa-miR-6809-3p, hsa-miR-4646-5p, hsa-miR-718, hsa-miR-524-5p, hsa-miR-518e-5p, hsa-miR-6084, hsa-miR-1224-5p, hsa-miR-4422, hsa-miR-490-3p, hsa-miR-6798-5p, hsa-miR-4731-3p, hsa-miR-6749-3p, hsa-miR-3065-3p, hsa-miR-136-5p, hsa-miR-6763-3p, hsa-miR-204-5p, hsa-miR-550b-2-5p,
hsa-miR-103a-3p, hsa-miR-6800-3p, hsa-let-7e-5p, hsa-miR-4495, hsa-miR-891a-5p, hsa-miR-4434, hsa-miR-6734-5p, hsa-miR-6841-5p, hsa-miR-4797-3p, hsa-miR-3199, hsa-miR-518d-5p, hsa-miR-4726-5p, hsa-miR-484, hsa-miR-6771-5p, hsa-miR-379-5p, hsa-miR-940, hsa-miR-8055, hsa-miR-483-3p, hsa-miR-93-3p, hsa-miR-4694-3p, hsa-miR-4667-3p, hsa-miR-6515-5p, hsa-miR-1255b-2-3p, hsa-miR-4793-3p, hsa-miR-3678-5p,
hsa-miR-1323, hsa-miR-4739, hsa-miR-520h, hsa-miR-4803, hsa-miR-526b-3p, hsa-miR-3934-3p, hsa-miR-3185, hsa-miR-22-3p, hsa-miR-5584-5p, hsa-miR-6783-3p, hsa-miR-4688, hsa-miR-624-5p, hsa-miR-4267, hsa-miR-4529-5p, hsa-miR-6871-3p, hsa-miR-6745, hsa-miR-3912-5p, hsa-miR-502-3p, hsa-miR-423-5p, hsa-miR-197-3p, hsa-miR-5006-3p, hsa-miR-8082, hsa-miR-369-3p, hsa-miR-504-5p, hsa-miR-548f-5p,
hsa-miR-1207-5p, hsa-miR-522-5p, hsa-miR-423-3p, hsa-miR-7114-3p, hsa-miR-3658, hsa-miR-376a-3p, hsa-miR-525-5p, hsa-miR-4436b-5p, hsa-miR-6791-5p, hsa-miR-6771-3p, hsa-miR-4480, hsa-miR-3126-5p, hsa-miR-6787-3p, hsa-miR-5196-3p, hsa-miR-499a-3p, hsa-miR-5689, hsa-miR-4493, hsa-miR-3192-3p, hsa-miR-2682-5p, hsa-miR-890, hsa-miR-7113-3p, hsa-miR-30a-3p, hsa-miR-3157-5p, hsa-miR-548e-5p, hsa-miR-633,
hsa-miR-6825-5p, hsa-miR-4769-5p, hsa-miR-4457, hsa-miR-30a-5p, hsa-miR-4668-3p, hsa-miR-151a-5p, hsa-miR-126-5p, hsa-miR-5003-3p, hsa-miR-454-5p, hsa-miR-4258, hsa-miR-5588-3p, hsa-miR-4425, hsa-miR-4641, hsa-miR-4647, hsa-miR-1276, hsa-miR-29a-3p, hsa-miR-590-5p, hsa-miR-4653-3p, hsa-miR-570-5p, hsa-miR-6864-3p, hsa-miR-182-5p, hsa-miR-489-3p, hsa-miR-6729-5p, hsa-miR-520g-5p, hsa-miR-6804-3p,
hsa-miR-4448, hsa-miR-3165, hsa-miR-6881-5p, hsa-miR-513a-5p, hsa-miR-6737-5p, hsa-miR-3142, hsa-miR-143-3p, hsa-miR-6880-5p, hsa-miR-500a-3p, hsa-miR-6800-5p, hsa-miR-548c-5p, hsa-miR-500a-5p, hsa-miR-3151-5p, hsa-miR-4795-3p, hsa-miR-382-3p, hsa-miR-607, hsa-miR-6799-3p, hsa-miR-4524b-3p, hsa-miR-6832-3p, hsa-miR-4639-5p, hsa-miR-5006-5p, hsa-miR-323b-3p, hsa-miR-5189-5p, hsa-miR-21-3p, hsa-miR-3929,
hsa-miR-410-3p, hsa-miR-4720-5p, hsa-miR-7848-3p, hsa-miR-1268b, hsa-miR-4645-3p, hsa-miR-1277-5p, hsa-miR-708-5p, hsa-miR-647, hsa-miR-4511, hsa-miR-4701-5p, hsa-miR-582-5p, hsa-miR-3927-5p, hsa-miR-8080, hsa-miR-135a-5p, hsa-miR-1185-1-3p, hsa-miR-379-3p, hsa-miR-33a-5p, hsa-miR-377-5p, hsa-miR-671-5p, hsa-miR-4735-3p, hsa-miR-6500-5p, hsa-miR-4283, hsa-miR-1305, hsa-miR-4782-5p, hsa-miR-22-5p,
hsa-miR-4497, hsa-miR-6073, hsa-miR-6731-5p, hsa-miR-4797-5p, hsa-miR-6072, hsa-miR-105-5p, hsa-miR-3140-3p, hsa-miR-8064, hsa-miR-302f, hsa-miR-130a-5p, hsa-miR-101-5p, hsa-let-7f-1-3p, hsa-miR-3120-3p, hsa-miR-340-3p, hsa-miR-1238-3p, hsa-miR-432-5p, hsa-miR-3671, hsa-miR-4665-3p, hsa-miR-4466, hsa-miR-937-5p, hsa-miR-4675, hsa-miR-204-3p, hsa-miR-548bb-5p, hsa-miR-149-3p, hsa-miR-10a-5p,
hsa-miR-6770-5p, hsa-miR-6878-5p, hsa-miR-3147, hsa-miR-374b-5p, hsa-miR-3924, hsa-miR-6865-3p, hsa-miR-18b-5p, hsa-let-7d-5p, hsa-miR-506-3p, hsa-miR-181b-2-3p, hsa-miR-203b-3p, hsa-miR-520d-3p, hsa-miR-7109-5p, hsa-miR-6513-3p, hsa-miR-1255b-5p, hsa-miR-6795-5p, hsa-miR-4537, hsa-miR-4504, hsa-miR-4270, hsa-miR-4780, hsa-miR-4689, hsa-miR-4710, hsa-miR-3150b-3p, hsa-miR-448, hsa-miR-4483,
hsa-miR-4327, hsa-miR-6856-5p, hsa-miR-6883-3p, hsa-miR-941, hsa-miR-7-1-3p, hsa-miR-214-5p, hsa-miR-548am-5p, hsa-miR-6130, hsa-miR-4786-5p, hsa-miR-6888-5p, hsa-miR-193a-3p, hsa-miR-520f-3p, hsa-miR-6764-3p, hsa-miR-1179, hsa-miR-548i, hsa-miR-2467-3p, hsa-miR-524-3p, hsa-miR-191-3p, hsa-miR-7705, hsa-miR-548ar-5p, hsa-miR-542-5p, hsa-miR-7113-5p, hsa-miR-6877-5p, hsa-miR-4713-3p, hsa-miR-7106-3p,
hsa-miR-3156-3p, hsa-miR-196b-5p, hsa-let-7a-2-3p, hsa-miR-221-3p, hsa-miR-6815-5p, hsa-miR-3180-5p, hsa-miR-585-5p, hsa-miR-1911-5p, hsa-miR-548an, hsa-miR-1238-5p, hsa-miR-4465, hsa-miR-4420, hsa-miR-31-3p, hsa-miR-8070, hsa-miR-8073, hsa-miR-216b-5p, hsa-miR-2113, hsa-miR-16-1-3p, hsa-miR-656-3p, hsa-miR-924, hsa-miR-493-3p, hsa-miR-4648, hsa-miR-141-5p, hsa-miR-575, hsa-miR-7151-3p,
hsa-miR-3679-3p, hsa-miR-6833-3p, hsa-miR-374c-3p, hsa-miR-1293, hsa-miR-8077, hsa-miR-3925-3p, hsa-miR-4486, hsa-miR-302a-3p, hsa-miR-6784-5p, hsa-miR-6803-3p, hsa-miR-370-3p, hsa-miR-6780b-5p, hsa-miR-548e-3p, hsa-miR-3943, hsa-miR-520b-3p, hsa-miR-4677-5p, hsa-miR-507, hsa-miR-7973, hsa-miR-4265, hsa-miR-6134, hsa-miR-376a-5p, hsa-miR-623, hsa-miR-4684-5p, hsa-miR-4753-5p, hsa-miR-210-3p,
hsa-miR-938, hsa-miR-433-3p, hsa-miR-140-5p, hsa-miR-5001-3p, hsa-miR-5011-3p, hsa-miR-520c-3p, hsa-miR-452-3p, hsa-miR-5582-5p, hsa-miR-3928-3p, hsa-miR-6893-5p, hsa-miR-103a-2-5p, hsa-miR-7156-3p, hsa-miR-3919, hsa-miR-199b-5p, hsa-miR-4469, hsa-miR-211-5p, hsa-miR-154-3p, hsa-miR-6743-5p, hsa-miR-588, hsa-miR-4634, hsa-miR-6780a-5p, hsa-miR-340-5p, hsa-miR-550a-3p, hsa-miR-190b-5p, hsa-miR-5587-3p,
hsa-miR-4767, hsa-miR-548w, hsa-miR-4801, hsa-miR-7111-5p, hsa-miR-708-3p, hsa-miR-3148, hsa-miR-4478, hsa-miR-653-5p, hsa-miR-377-3p, hsa-miR-887-5p, hsa-miR-6819-5p, hsa-miR-106b-5p, hsa-miR-6738-5p, hsa-miR-625-3p, hsa-miR-23c, hsa-miR-4682, hsa-miR-133a-5p, hsa-miR-548t-3p, hsa-miR-4706, hsa-miR-6880-3p, hsa-miR-378e, hsa-miR-92b-3p, hsa-miR-6765-3p, hsa-miR-331-5p, hsa-miR-3173-3p,
hsa-miR-6516-5p, hsa-miR-4775, hsa-miR-548au-5p, hsa-miR-638, hsa-miR-548t-5p, hsa-miR-6083, hsa-miR-133b, hsa-miR-6788-5p, hsa-miR-224-5p, hsa-miR-8061, hsa-miR-8076, hsa-miR-542-3p, hsa-miR-33b-3p, hsa-miR-3143, hsa-miR-548l, hsa-miR-555, hsa-miR-135a-3p, hsa-miR-4324, hsa-miR-4704-5p, hsa-miR-3909, hsa-miR-522-3p, hsa-miR-1228-3p, hsa-miR-5001-5p, hsa-miR-1296-5p, hsa-miR-181b-3p,
hsa-miR-3190-5p, hsa-miR-3187-5p, hsa-miR-6763-5p, hsa-miR-4421, hsa-miR-6748-5p, hsa-miR-7151-5p, hsa-miR-3122, hsa-miR-6796-5p, hsa-miR-6884-5p, hsa-miR-6811-3p, hsa-miR-4728-5p, hsa-miR-422a, hsa-miR-4660, hsa-miR-6846-5p, hsa-miR-885-5p, hsa-miR-6842-3p, hsa-miR-873-5p, hsa-miR-3161, hsa-miR-6502-3p, hsa-miR-302e, hsa-miR-1299, hsa-miR-151b, hsa-miR-4428, hsa-miR-3196, hsa-miR-1207-3p,
hsa-miR-200b-5p, hsa-miR-99a-5p, hsa-miR-4306, hsa-miR-4733-3p, hsa-miR-3670, hsa-miR-1236-3p, hsa-miR-6715a-3p, hsa-miR-4747-3p, hsa-miR-4423-5p, hsa-miR-152-3p, hsa-miR-190a-3p, hsa-miR-4722-3p, hsa-miR-5007-3p, hsa-miR-4786-3p, hsa-miR-590-3p, hsa-miR-371b-5p, hsa-miR-598-3p, hsa-miR-4659b-3p, hsa-miR-6505-3p, hsa-miR-8066, hsa-miR-6810-5p, hsa-miR-4533, hsa-miR-34b-5p, hsa-miR-7155-5p, hsa-miR-548x-3p,
hsa-miR-222-3p, hsa-miR-4683, hsa-miR-3960, hsa-miR-6806-5p, hsa-miR-208b-3p, hsa-miR-4430, hsa-miR-4458, hsa-miR-219b-5p, hsa-miR-5591-5p, hsa-miR-5685, hsa-miR-193a-5p, hsa-miR-1301-3p, hsa-miR-4268, hsa-miR-571, hsa-miR-6742-3p, hsa-miR-499b-5p, hsa-miR-374a-5p, hsa-miR-193b-5p, hsa-miR-6503-3p, hsa-miR-3660, hsa-miR-4714-3p, hsa-miR-3689d, hsa-miR-3686, hsa-miR-4711-5p, hsa-miR-3679-5p,
hsa-miR-654-5p, hsa-miR-18b-3p, hsa-miR-1245a, hsa-miR-3194-5p, hsa-miR-4699-3p, hsa-miR-5000-3p, hsa-miR-7150, hsa-miR-200c-3p, hsa-miR-877-5p, hsa-miR-3682-5p, hsa-miR-6818-3p, hsa-miR-7851-3p, hsa-miR-6873-3p, hsa-miR-4503, hsa-miR-302d-3p, hsa-miR-15a-3p, hsa-miR-512-3p, hsa-miR-4729, hsa-miR-7162-3p, hsa-miR-6728-3p, hsa-miR-7154-3p, hsa-miR-6513-5p, hsa-miR-548ap-3p, hsa-miR-4251, hsa-miR-449b-5p

microRNA set: cAMP signaling pathway
